Organism: Homo sapiens
Source: DisGeNET, curated associations
Class: Disease or Syndrome

Associated genes (7):
- TOR1A (torsin family 1 member A): score 0.58; CTD; 1 papers
- THAP1 (THAP domain containing 1): score 0.32; CTD; 1 papers
- GLRA1 (glycine receptor alpha 1): score 0.30; CTD; 1 papers
- GNAL (G protein subunit alpha L): score 0.30; CTD; 1 papers
- ALDH5A1 (aldehyde dehydrogenase 5 family member A1): score 0.30; CTD; 1 papers
- PRKRA (protein activator of interferon induced protein kinase EIF2AK2): score 0.30; CTD; 1 papers
- KMT2B (lysine methyltransferase 2B): score 0.30; CTD; 0 papers

Disease: Focal Dystonia
UMLS: C0743332
